Gene set: NUDCD3
Species: Homo sapiens
Database: Enrichr library BioPlex 2017
Set type: proteins that physically interact with the named protein or belong to its complex
Resource: http://bioplex.hms.harvard.edu/

Genes (16):
ENC1 CUL3 KLHL6 TECPR2 GAN KBTBD4 KLHL14 KLHL18 KLHL22 KLHL29 KLHDC3 KLHDC8A KLHL28 KLHL20 HCFC2 KLHDC2
